Organism: Homo sapiens
Source: Harmonizome dataset GeneRIF Biological Term Annotations
Set type: biological term
Association: gene-biological term associations from literature-supported statements describing functions of genes
Measurement: association by literature curation

Genes (11):
ABCC2, ACE, AGER, AGT, AGTR1, CMBL, FABP4, NAMPT, PON1, SLCO1B1, SLCO1B3

Gene set: olmesartan
A biphenylyltetrazole that has formula C24H26N6O3. (Chemical Entities of Biological Interest Ontology, CHEBI_48416)
